Organism: Sus scrofa
Source: Gene Ontology annotations
Aspect: biological process
Evidence codes: IEA electronic annotation

Genes annotated directly: involved in, IEA (7):
- FXYD2
- CLDN10 (claudin 10)
- FXYD4
- FXYD5
- FXYD3
- FXYD1
- A0A5G2QQF7

Further genes annotated to more specific terms (148):
KCNQ1, TRPC1, SLC31A2, KCNG3, KCNS1, GNB2, ATP1B2, PDGFB, STOM, TRPV4, KCNAB1, PKD2, KCNE2, WFS1, KCNS2, CRACR2A, KIF5B, CACNA2D1, WWP2, DPP10, KCNG4, FKBP1A, SCN2B, CD19, SRI,
KCNH2, HTR1B, CACNA1D, TREM2, CALHM1, FYN, EGF, RHOA, CBARP, PDGFRB, CCL2, CAV3, DIAPH1, CDK5RAP1, KCNE5, AFG3L2, ADRA2A, GABRE, F2, HRC, UCP2, UBASH3B, CACNG6, NKAIN2, GCG,
NOS1, LOC100158069, BPIFA1, LOC100627175, NKAIN4, SNCA, P2RX7, ISCU, HAMP, ORAI1, CEMIP, CACNG1, EPPIN, SCN1B, AMIGO1, MMP9, WNK2, ATP2B1, ANK2, YWHAH, NKAIN3, PSEN2, RANGRF, OSR1, NEDD4L,
NPPA, CCL3L1, PLCG1, P2RX4, CCR1, RYR2, PCSK9, HFE, DRD1, CD84, SCN3B, PTK2B, HOMER3, KCNK16, ATP1B1, PTPN3, MYLK, PER1, ATP1A1, NEDD4, KCNIP3, JPH4, SCN10A, KCNE1, SELENON,
SLC8B1, PLN, EPO, SARAF, APLNR, COMMD1, F2RL3, MS4A1, F2R, AKAP6, CXCL12, WNK3, PLPP4, PRSS8, WNK1, HTR1A, ATP8B1, PACSIN3, GRIN3B, CASR, PLA2G1B, CASQ1, CASQ2, KCNJ1, GRAMD2A,
NPSR1, GRM6, TMX1, CAPN3, SPG7, CTNNB1, PRKCE, KCNAB3, FKBP1B, NKAIN1, EFHB, TRPC3, DPP6, STIM2, GPER1, TRDN, WNK4, CLIC2, MCUB, CXCL11, KCNIP1, PML, HOMER2

GO term: regulation of monoatomic ion transport
Any process that modulates the frequency, rate or extent of the directed movement of charged atoms or small charged molecules into, out of or within a cell, or between cells, by means of some agent such as a transporter or pore.
Identifier: GO:0043269
Parent terms: is a regulation of transport
Regulates: regulates monoatomic ion transport
Child terms with annotated genes: regulation of metal ion transport (141); regulation of serotonin secretion (2); regulation of monoatomic ion transmembrane transport (97); positive regulation of monoatomic ion transport (58); negative regulation of monoatomic ion transport (29); regulation of monoatomic anion transport (2)
